Set: BCAS2
Species: Homo sapiens
Database: Harmonizome dataset Pathway Commons Protein-Protein Interactions
Description: breast carcinoma amplified sequence 2.  (NCBI Entrez Gene Database, 10286)
Link: http://www.ncbi.nlm.nih.gov/gene/10286
Set type: interacting protein
Association: protein-protein associations from low-throughput or high-throughput protein-protein interaction data
Measurement: association by data aggregation

Genes (1412):
AAR2, ABCF1, ABCF3, ABL1, ACACA, ACIN1, ACOT9, ACTB, ACTBL2, ACTL6A, ACTR1A, ACTR2, ADNP, AFG2A, AFG2B, AGBL1, AHCY, AHNAK, AIFM1, AIMP1, AIMP2, AKAP1, AKAP8, ALB, ALDH3A2,
ALYREF, AMPD1, ANAPC1, ANAPC10, ANAPC2, ANAPC7, ANLN, ANXA11, ANXA2, ANXA7, AP1B1, AP3B1, APBB1IP, API5, AQR, ARAP1, ARCN1, ARF4, ARF5, ARFGEF2, ARFIP1, ARG1, ARGLU1, ARHGEF1, ARHGEF2,
ARID1A, ARK2N, ARL1, ARL8B, ASF1A, ASH2L, ASPH, ATAD3A, ATG3, ATG4B, ATG7, ATM, ATP1A2, ATP5F1A, ATP5F1B, ATP5F1C, ATP5F1D, ATP5PB, ATP5PD, ATR, ATRX, AURKA, AURKB, AUTS2, BABAM1,
BACH1, BAG4, BAZ1A, BCKDHA, BCL7C, BCLAF1, BCR, BET1, BID, BLK, BLM, BMS1, BRD2, BRD4, BRD7, BRD8, BRIX1, BTAF1, BUB1, BUB1B, BUB3, BYSL, BZW1, BZW2, C18orf32,
C1orf35, C1QBP, C8orf33, C9orf78, CAD, CALR, CAMSAP3, CAND1, CAPG, CAPRIN1, CAPZA1, CARD10, CASC3, CAVIN1, CAVIN3, CBR3, CBS, CCAR1, CCDC12, CCDC59, CCDC86, CCDC9, CCNB1, CCNL1, CCNL2,
CCNT1, CCT2, CCT3, CCT4, CCT5, CCT6A, CCT7, CCT8, CD2BP2, CDC16, CDC20, CDC23, CDC27, CDC40, CDC42, CDC5L, CDC73, CDK1, CDK11A, CDK11B, CDK12, CDK2, CDK2AP1, CDK3, CDK9,
CDKN2AIP, CELF1, CELF2, CEP55, CFL1, CHAF1A, CHCHD1, CHD1L, CHD3, CHD4, CHD7, CHD8, CHEK1, CHERP, CHLSN, CHTOP, CIRBP, CKAP4, CKAP5, CKB, CLASP1, CLINT1, CLP1, CLTC, CLTCL1,
CNBP, CNN3, CNOT1, CNOT10, CNOT12, CNOT3, CNP, COA5, COA6, COIL, COL1A1, COPA, COPB1, COPB2, COPG1, COPG2, COPS3, COPS5, COPS6, COX5B, COXFA4, CPNE3, CPSF1, CPSF2, CPSF3,
CPSF4, CPSF6, CPSF7, CPT1A, CRNKL1, CSDE1, CSE1L, CSK, CSNK2A1, CSNK2A2, CSNK2B, CSTB, CSTF3, CTCF, CTNNA1, CTNNBL1, CTNND1, CTPS1, CTSA, CTTN, CUL1, CUL2, CUL3, CWC15, CWC22,
DAP3, DARS1, DAZAP1, DCAF7, DCTN1, DCTN2, DDB1, DDOST, DDRGK1, DDX1, DDX17, DDX18, DDX19A, DDX19B, DDX21, DDX23, DDX24, DDX27, DDX28, DDX39A, DDX39B, DDX3X, DDX41, DDX42, DDX46,
DDX47, DDX5, DDX50, DDX54, DDX56, DDX6, DEK, DEPDC7, DES, DGAT2L7P, DHCR24, DHX15, DHX16, DHX30, DHX35, DHX38, DHX57, DHX8, DHX9, DIAPH1, DIAPH3, DIDO1, DKC1, DMAP1, DNAAF4,
DNAJA1, DNAJA2, DNAJC10, DNAJC13, DNAJC9, DNM1L, DNM2, DOCK1, DOCK2, DOCK5, DOCK8, DPF2, DPY30, DRG1, DSP, DTYMK, DUT, DYNC1H1, DYNC1LI1, DYNC1LI2, DYNLL2, EAPP, EBNA1BP2, ECD, ECT2,
EDC4, EED, EEF1A1, EEF1A2, EEF1B2, EEF1D, EEF1G, EEF2, EEFSEC, EFCAB14, EFTUD2, EHD1, EHD4, EHMT1, EIF2B4, EIF2D, EIF2S1, EIF2S2, EIF2S3, EIF3A, EIF3B, EIF3C, EIF3D, EIF3E, EIF3F,
EIF3G, EIF3H, EIF3I, EIF3J, EIF3K, EIF3L, EIF3M, EIF4A1, EIF4A2, EIF4A3, EIF4B, EIF4G1, EIF4G2, EIF4H, EIF5A, EIF5B, EIF6, ELAVL1, ELF2, ELP1, EMG1, ENAH, ENO1, ENO2, EP300,
EPB41L1, EPB41L3, EPPK1, EPRS1, EPS8L2, ERAL1, ERCC1, ERCC6L, ERH, ESF1, ESR1, ESR2, ESS2, ESYT1, ESYT2, ETF1, ETV6, EWSR1, EXOC1, EXOC2, EXOC3, EXOC4, EXOC5, EXOC7, EXOSC1,
EXOSC10, EXOSC2, EXOSC4, EXOSC5, EXOSC6, EXOSC9, FAF1, FAM120A, FANCD2, FANCI, FAR1, FASN, FASTKD2, FAU, FBL, FBRS, FBRSL1, FEN1, FERMT1, FGFBP1, FHOD1, FIP1L1, FIS1, FLCN, FLYWCH1,
FMR1, FNIP1, FTSJ3, FUBP1, FUBP3, FUS, FXR1, FYTTD1, G3BP1, G3BP2, GABARAP, GABARAPL2, GAPDH, GAR1, GATAD2A, GATAD2B, GCN1, GEMIN4, GEMIN5, GEMIN6, GFAP, GIPC1, GLA, GMPPA, GMPS,
GNA14, GNAS, GNB3, GNL2, GNL3, GNL3L, GOLGB1, GPATCH2, GPATCH4, GPC4, GPC6, GPS2, GRSF1, GRWD1, GSDME, GSPT1, GSTP1, GTF2I, GTF3C1, GTF3C2, GTF3C3, GTF3C4, GTF3C5, GTPBP1, GTPBP10,
GTPBP4, GTSE1, GULP1, H1-0, H1-1, H1-10, H1-2, H1-3, H1-5, H2AC1, H2AC4, H2AC7, H2AZ2, H2BC13, H2BC21, H2BC7, H3-4, H4C6, HACD3, HADHA, HADHB, HAGHL, HARS2, HAT1, HAUS7,
HBS1L, HDAC1, HDAC2, HDLBP, HELLS, HEXIM1, HEY1, HIC2, HIKESHI, HIP1R, HIRA, HIRIP3, HLA-B, HLTF, HMGB1, HMMR, HNRNPA0, HNRNPA1, HNRNPA2B1, HNRNPA3, HNRNPAB, HNRNPC, HNRNPD, HNRNPDL, HNRNPF,
HNRNPH1, HNRNPH2, HNRNPH3, HNRNPK, HNRNPL, HNRNPM, HNRNPR, HNRNPU, HNRNPUL2, HOXA9, HOXB9, HOXC8, HOXC9, HP1BP3, HPRT1, HPSE, HSD17B10, HSD17B4, HSDL2, HSP90AA1, HSP90AA2P, HSP90AB1, HSP90B1, HSPA12A, HSPA1B,
HSPA1L, HSPA4, HSPA5, HSPA6, HSPA7, HSPA8, HSPA9, HSPB1, HSPD1, HSPE1, HSPH1, HTATSF1, HUWE1, IARS1, IER3IP1, IFI16, IGF2BP1, IGF2BP2, IGF2BP3, IK, ILF2, ILF3, ILK, IMP3, IMPDH2,
INTS1, INTS12, INTS13, INTS3, INTS6, INTS8, IPO5, IPO7, IPO9, IQGAP1, ISG20L2, ISY1, ITPK1, KANSL1, KARS1, KBTBD6, KCNH2, KCTD12, KDM1A, KEAP1, KHDRBS1, KHSRP, KIF11, KIF21A, KIF27,
KIF2C, KIF4A, KIFBP, KLF16, KMT2A, KMT2D, KNL1, KPNA1, KPNA2, KPNB1, KRT1, KRT10, KRT13, KRT14, KRT16, KRT2, KRT24, KRT5, KRT6C, KRT71, KRT75, KRT9, KTI12, KYAT3, LAMA5,
LAMP2, LARP1, LARP4, LARS1, LAS1L, LDHB, LDLRAP1, LENG1, LENG9, LGALS3BP, LGMN, LIMS1, LLGL1, LMNA, LMO7, LRPPRC, LRRC1, LRRC40, LRRC47, LRRC59, LRWD1, LSM14A, LSM2, LSM4, LUC7L2,
LYAR, MACF1, MAD1L1, MAGED2, MAGEE2, MAGOH, MAGOHB, MAGT1, MAP2K2, MAP2K3, MAP2K4, MAP2K7, MAP7, MAP7D2, MARCKS, MARK2, MARS1, MATR3, MAZ, MBD3, MCC, MCM3, MCM5, MDH2, MDN1,
ME2, MED12, MED12L, MED16, MED30, MED4, MED8, MELK, METTL13, MICU1, MICU2, MIF, MKI67, MLH1, MLKL, MOGS, MORF4L1, MORF4L2, MOV10, MPHOSPH10, MPP2, MRE11, MRM1, MRPL11, MRPL12,
MRPL15, MRPL16, MRPL18, MRPL40, MRPL41, MRPL48, MRPL9, MRPS12, MRPS14, MRPS15, MRPS16, MRPS17, MRPS18B, MRPS2, MRPS23, MRPS26, MRPS27, MRPS28, MRPS31, MRPS34, MRPS35, MRPS7, MRPS9, MSANTD4, MSH2,
MSH6, MSX1, MTA2, MTA3, MTDH, MTFMT, MTHFD1, MTREX, MVP, MYBBP1A, MYH10, MYH9, MYL12A, MYL6, MYO15B, MZT2B, NAA38, NACA, NACC1, NAP1L1, NARS1, NAT10, NBN, NCAPD2, NCAPD3,
NCAPG, NCAPH, NCDN, NCOA7, NCOR1, NCOR2, NCSTN, NDC80, NEDD4, NEFM, NEK9, NELFB, NELFCD, NELFE, NF1, NFIC, NFKB2, NIBAN2, NIP7, NIPBL, NIPSNAP1, NIPSNAP2, NKAP, NKAPD1, NKRF,
NOA1, NOC2L, NOC3L, NOC4L, NOLC1, NOM1, NONO, NOP14, NOP16, NOP2, NOP53, NOP56, NOP9, NPM1, NR2C2, NR2F2, NR2F6, NRG1, NRP1, NSF, NSMAF, NSUN2, NSUN5, NUCLEOLIN, NUDC,
NUDT1, NUDT16L1, NUDT21, NUF2, NUP107, NUP153, NUP155, NUP210, NUP37, NUP50, NUP88, NUP93, NXF1, OLA1, ORC2, ORC3, OXSR1, PABPC1, PABPC4, PABPN1, PAK1, PAK4, PARP1, PARP4, PARVA,
PARVB, PAXBP1, PAXIP1, PBRM1, PCBD1, PCBP1, PCBP2, PCF11, PCGF3, PCGF5, PCNT, PDCD6, PDCD6IP, PDCD7, PDHB, PDIA6, PDLIM7, PDXK, PELO, PELP1, PES1, PFKM, PFKP, PFN1, PGAM5,
PGR, PHF5A, PHGDH, PICALM, PIK3R4, PIP4K2A, PIP4K2B, PIP4K2C, PKN2, PKP3, PLCD3, PLEC, PLK1, PLOD1, PLRG1, PLS3, PNN, PNO1, PNPLA6, POFUT2, POGZ, POLD1, POLE, POLR1A, POLR1C,
POLR1G, POLR2A, POLR2B, POLR2C, POLR2E, POLR2I, POLR3D, POLR3E, POLRMT, POP1, POT1, PPA1, PPARG, PPFIA1, PPIA, PPIE, PPIH, PPIL1, PPM1D, PPP1CA, PPP1CC, PPP1R10, PPP2CA, PPP2R1A, PPP2R1B,
PPP2R2B, PRC1, PRCC, PRDX1, PRDX2, PRDX3, PRDX4, PRH2, PRKAA1, PRKAG1, PRKCI, PRKCZ, PRKDC, PRMT1, PRP4K, PRPF19, PRPF3, PRPF31, PRPF4, PRPF40A, PRPF6, PRPF8, PRRC2C, PSMB1, PSMC1,
PSMC2, PSMC3, PSMC4, PSMC5, PSMC6, PSMD1, PSMD11, PSMD12, PSMD13, PSMD2, PSMD3, PSME3, PSTPIP2, PTBP1, PTBP2, PTBP3, PTCD3, PTRH2, PUF60, PUM1, PUM2, PUM3, PURA, PUS1, PWP1,
PYCR3, PYM1, QARS, RAB10, RAB1A, RAB23, RAB3GAP2, RAB8B, RABAC1, RAC3, RACGAP1, RAD18, RAD21, RAD50, RAE1, RALY, RAN, RANBP2, RANBP6, RANGAP1, RARS1, RAVER1, RBBP4, RBBP5, RBBP7,
RBFOX2, RBM10, RBM14, RBM15, RBM17, RBM19, RBM22, RBM26, RBM28, RBM3, RBM39, RBM4, RBM42, RBM45, RBM7, RBM8A, RBMX, RBMXL2, RCBTB1, RCN2, RCOR1, RER1, RFC2, RFC3, RFC4,
RFC5, RFX1, RFX5, RIF1, RING1, RIOK1, RNF111, RNF130, RNF17, RNF2, RNF32-DT, RNMT, RNPC3, RNPS1, RO60, ROCK2, RPA1, RPA2, RPA3, RPF2, RPL10, RPL10A, RPL10L, RPL11, RPL12,
RPL13, RPL13A, RPL14, RPL15, RPL17, RPL18, RPL18A, RPL19, RPL21, RPL22, RPL23, RPL23A, RPL24, RPL26, RPL26L1, RPL27, RPL27A, RPL28, RPL3, RPL30, RPL31, RPL32, RPL35, RPL35A, RPL36,
RPL37A, RPL38, RPL4, RPL5, RPL6, RPL7, RPL7A, RPL7L1, RPL8, RPLP0, RPLP1, RPLP2, RPN1, RPRD1A, RPS10, RPS11, RPS12, RPS13, RPS14, RPS15, RPS15A, RPS16, RPS17, RPS18, RPS19,
RPS19BP1, RPS2, RPS20, RPS23, RPS24, RPS25, RPS26, RPS27, RPS28, RPS29, RPS3, RPS3A, RPS4X, RPS5, RPS6, RPS6KA4, RPS6KB2, RPS7, RPS8, RPS9, RPSA, RRP1, RRP12, RRP1B, RRS1,
RSL1D1, RSRC1, RTCA, RTCB, RTRAF, RUVBL1, RUVBL2, RXRB, RYBP, SACK1D, SAP18, SAP30BP, SART1, SCAF1, SCAF8, SCRIB, SCYL2, SDAD1, SDC2, SDHA, SDHB, SEC16A, SEC23A, SEC23B, SEC24A,
SEC24B, SEC24C, SEC31B, SEH1L, SENP3, SEPTIN7, SEPTIN9, SERBP1, SERPINE1, SETX, SF1, SF3A1, SF3A2, SF3A3, SF3B1, SF3B2, SF3B3, SF3B4, SF3B5, SFI1, SFPQ, SGPL1, SHC1, SHOC2, SHROOM3,
SIN3A, SKA3, SLC1A3, SLC25A3, SLC25A5, SLC25A6, SLC27A2, SLC3A2, SLIRP, SLK, SLTM, SLX9, SMARCA2, SMARCA5, SMARCAD1, SMARCB1, SMARCC1, SMARCC2, SMARCD1, SMARCE1, SMC1A, SMC2, SMC3, SMC4, SMCHD1,
SMN2, SNAP29, SNAPC4, SND1, SNRNP200, SNRNP27, SNRNP35, SNRNP40, SNRNP70, SNRPA, SNRPA1, SNRPB, SNRPB2, SNRPC, SNRPD1, SNRPD2, SNRPD3, SNRPE, SNRPG, SNU13, SNUPN, SNW1, SNX12, SNX2, SNX3,
SON, SOX15, SPATS2L, SPEN, SPTAN1, SPTBN1, SQSTM1, SREK1, SRI, SRP14, SRP19, SRP54, SRP68, SRP72, SRP9, SRPRA, SRPRB, SRRM1, SRRM2, SRSF1, SRSF10, SRSF11, SRSF12, SRSF2, SRSF3,
SRSF4, SRSF5, SRSF6, SRSF7, SRSF8, SRSF9, SSB, SSBP1, SSR4, SSRP1, SSUH2, STAB1, STAG1, STAG2, STAT3, STAU1, STBD1, STK24, STRAP, SUGT1, SUMO1, SUPT16H, SUPV3L1, SUZ12, SYF2,
SYMPK, SYNCRIP, SYNE1, TAF12, TAF15, TAF5L, TAF9, TANC2, TAOK1, TARDBP, TARS2, TBC1D15, TBL1XR1, TCOF1, TCP1, TECR, TEFM, TERF2, TEX10, TF, TFB2M, TFCP2, TFG, TFIP11, TFPI,
THAP1, THBS1, THOC1, THOC2, THOC6, THRAP3, TIA1, TIAL1, TIMM44, TIMM50, TJP1, TLN1, TLN2, TMED10, TMEM109, TMEM160, TMOD3, TMPO, TNFAIP2, TNPO1, TNPO2, TNRC6B, TNRC6C, TOP1, TOPBP1,
TOX4, TP53, TPI1, TPR, TPX2, TRA2A, TRA2B, TRAP1, TRIM21, TRIM28, TRIM33, TRIO, TRIP11, TRIP12, TRIP13, TRMT112, TRMT1L, TRMT6, TRMT61A, TRRAP, TRUB1, TSG101, TSLIG3B, TSR1, TSR2,
TSSC4, TTC27, TTK, TUBA1A, TUBA1B, TUBA1C, TUBA3E, TUBA4A, TUBB, TUBB1, TUBB2A, TUBB3, TUBB4B, TUBG1, TUBGCP2, TUBGCP3, TUBGCP4, TUFM, TWF1, TXN, TXNRD2, U2AF1, U2AF2, U2SURP, UBA5,
UBA52, UBC, UBE2M, UBE2N, UBE2Q1, UBE2S, UBL4A, UBN1, UCHL5, UFL1, UMPS, UNC45A, UNC80, UPF1, UPF2, USO1, USP10, USP24, USP39, USP48, USP7, UTP14A, UTP23, UTP3, VASN,
VASP, VAT1, VIM, VPS33A, VPS33B, VPS36, VPS51, VRK1, WAPL, WBP2, WDFY3, WDR18, WDR33, WDR41, WDR48, WDR5, WDR77, WIZ, WRNIP1, XAB2, XPO1, XPO5, XPO6, XRCC5, XRCC6,
XRN2, YAE1, YAF2, YBX1, YBX3, YEATS4, YIPF1, YKT6, YLPM1, YTHDC1, YTHDC2, YTHDF2, YWHAE, YWHAQ, YWHAZ, YY1, ZBTB7C, ZC3H11A, ZC3H13, ZC3H14, ZC3H15, ZC3H18, ZC3H4, ZC3HAV1, ZC3HAV1L,
ZC3HC1, ZCCHC3, ZFP91, ZFR, ZMAT5, ZNF326, ZNF510, ZNF638, ZNF687, ZNF768, ZNF787, ZNHIT2
